Organism: Canis lupus familiaris
Source: Gene Ontology annotations
Aspect: biological process
Evidence codes: IEA electronic annotation

Genes annotated directly (1):
- KIF9 (kinesin family member 9): involved in, IEA

Further genes annotated to more specific terms (46):
MRPL58, RNF10, PLIN2, TRIM21, PNPLA2, RNF25, A0A8I3NNB4, TRIP4, HDAC6, NEDD9, VCP, DYRK3, LTN1, KLHDC10, GFM2, SKIC3, SPAST, TCF25, ANKZF1, ZFAND1, KIF5B, CCDC66, FAF2, ASCC3, AFG2B,
DENR, STX5, NEMF, ZNF598, MTRFR, TRNT1, UFSP2, ELAC1, ASCC2, SAYSD1, PLIN3, RNF14, USP10, MTIF3, GCN1, DDRGK1, CDK5RAP3, PLK3, KIF19, MTRES1, PTRH1

GO term: organelle disassembly
The disaggregation of an organelle into its constituent components.
Identifier: GO:1903008
Synonyms: organelle degradation
Parent terms: is a organelle organization; is a cellular component disassembly
Child terms with annotated genes: ribosome disassembly (29); cytoplasmic stress granule disassembly (6); spindle disassembly (3); cilium disassembly (4); Golgi disassembly (2); lipid droplet disassembly (3)
